Myeloid cells, Intestine
Homo sapiens, ScType database

Tissue: Intestine

Expressed markers (15):
- AP000439.1
- DNASE1L3 (deoxyribonuclease 1L3)
- HCAR3 (hydroxycarboxylic acid receptor 3)
- DCANP1 (dendritic cell associated nuclear protein 1)
- AC010492.4
- LILRB2 (leukocyte immunoglobulin like receptor B2)
- CD207 (CD207 molecule)
- LILRB5 (leukocyte immunoglobulin like receptor B5)
- RPL32P1 (ribosomal protein L32 pseudogene 1)
- C1QC (complement C1q C chain)
- P2RY13 (purinergic receptor P2Y13)
- CD163 (CD163 molecule)
- IL1B (interleukin 1 beta)
- C1QB (complement C1q B chain)
- VSIG4 (V-set and immunoglobulin domain containing 4)
